Organism: Homo sapiens
Source: Enrichr library Rummagene transcription factors
Set type: gene sets mined from supplementary tables of open-access papers
Resource: https://rummagene.com/

Genes (1541):
UBE2F, KRR1, CNTNAP3, ARHGAP29, ZDHHC15, ZNF202, SEMA5A, HAUS6, SRPX2, RBM28, MICOS10, ADAM32, PABIR1, ADH1C, EPB41L3, DMPK, E2F6, GABPA, TMX4, PRDM4, SEC16A, DDX59, PPP1R12C, RNF2, LRRC17,
ZNF665, PCDH12, TMEM158, COMMD8, CCDC198, TRIM3, GPR173, PTPRE, SLIRP, ARHGAP10, CCN6, ADAMTS6, MARCHF1, EFCAB10, NACC2, THAP12, WASHC2A, GUCY1A1, PCOLCE2, ARF3, CCDC149, RFK, FBXO43, DNMT3A, HBEGF,
KIZ, STON2, TRIM13, LDLRAD4, RHCG, TPPP, ATP6V1G2, WDR36, RNF13, COX7B, XYLB, CYTL1, TWF1, SLC75A1, FAM185A, BRD8, PHF20L1, NUDT12, SUPV3L1, PHLDA1, ZNF558, RAB18, MBNL1, BNIP2, UFC1,
SLC25A44, TMPRSS12, ACSBG1, ARHGEF1, BTN2A2, CCNC, CACFD1, BTN2A3P, YPEL4, NAP1L5, CCNL2, MORC3, ATP11B, PMPCB, ADIPOR2, MCCC1, FGF14, CHERP, CCDC148, FDXR, ILF3, NES, UTP15, BTG2, RPLP1,
PLPPR4, GAB4, SEC61G, UGT3A2, TMEM185A, ZNF880, RAVER2, DRC9, TMEM163, ANKRD13D, TAF2, GPX7, PAPPA2, TYW3, SSPN, USP8, PRKAA1, ZNF536, CDK11B, EMC7, SLC7A7, ACAP2, PSG1, MTRR, ENTPD1,
FKBP7, CYP20A1, CARF, ADH1A, BCAR3, NFIL3, RORB, FANCC, PTP4A3, KDELR2, VSTM2A, TEX2, MFF, BICD1, EIF2A, CTSL, NALCN, WDR89, PHTF1, PDGFC, NR3C1, AFF2, CADM4, FAM184B, SLC16A14,
PJA2, MAPK9, CEACAM5, PHYKPL, SCIMP, PLCE1, PIGK, NRBP1, NOMO1, PSG6, EZH2, ZZZ3, EIF4E2, SUGCT, ATG4C, RPRM, VAMP2, ADH1B, ECPAS, PRICKLE2, WDFY2, ZNF735, ZNF595, LHFPL2, EYA1,
UBA3, ARL1, LARP7, TIMCC, LHX8, SUPT6H, NVL, LACC1, PIGA, CSTB, TMEM9B, NEMP2, NR2F2, ZC3H15, SARNP, YTHDF1, SGPL1, SENP1, GP1BA, GABRB2, SLC25A16, HECW2, MRS2, PLPP6, NUDCD1,
ZNF354A, AHNAK, PLEKHG1, NPR3, HNRNPA1L3, ARFGEF2, TVP23C-CDRT4, H3C15, RSPH3, RRN3, ZDHHC11, MTLN, PRH2, TOLLIP, CEP120, PER1, TMEM200C, TAPT1, SH3RF1, PREPL, COL27A1, PSG7, POC5, TSSK3, MIX23,
DMAC1, SLC6A8, LTBP1, TUSC3, ARHGAP31, PPP2R2B, CCDC30, SPRED1, SIX1, ADGRA3, MGAM, SOWAHA, TTC39C, KLHL9, ZNF160, EPS15L1, SLC9A1, NKX3-1, MKNK1, ZCCHC24, APCDD1, ASB18, SLC26A2, SP3, ORC5,
SLC4A8, MSI1, SIPA1L1, MOV10, DNAH12, RGS2, SERINC3, FCF1, UPF3A, PEG3, CPSF1, SATB2, MAB21L2, SLC25A12, AP3S2, TNNT2, LAMTOR5, DCAF8, MAP6, BTBD8, JUN, RAB28, HNRNPA1, CYLD, PI15,
RAB40B, PDE8B, SEMA4G, GPR12, PCGF2, GPR63, PITPNM3, IL13RA1, MORF4L1, FRMPD2B, KAZN, RBM48, LAMB1, TBC1D12, SPPL2A, GFM1, BCDIN3D, SRL, STMND1, OXCT1, EEFSEC, PSMC3IP, VCPKMT, TMED6, FBXL17,
ATN1, DYNC1LI1, PKNOX2, MYH3, ZNF718, GSK3A, NDUFC2-KCTD14, TMEM220, DYNC1H1, NOPCHAP1, GID4, PIERCE2, JMJD7, STEAP3, SAMD3, NOMO3, SPART, PARP4, TSPYL6, ANKRD42, MYO1B, CHMP2B, TMEM41A, SHLD2, CDK17,
KDM6B, GAB2, MCF2L, ZCRB1, TBL1Y, FBXO15, WNK4, TIMM21, CLEC5A, ODR4, GPC6, EIF5A, RNF139, GLG1, RANBP2, PPP1R3D, EIF3H, ABCC5, BLOC1S3, SPSB2, LUZP1, ITFG1, RBPJ, DCAF10, IFT74,
PLEKHA8, TMEM263, RAB40A, ZNF557, LENG8, KHDRBS3, TAF9B, FAM114A2, PTPN13, GMFB, NAP1L1, SZRD1, TRIM17, SLC23A1, ACTR10, DIO1, PRB1, FAM110B, SPAST, AHCYL2, B3GALT4, SLC71A2, GEN1, CEP70, N4BP2L1,
LPXN, EPHA3, GPR75-ASB3, PPP1R2, ZNF462, CEP57, EEIG1, ZNF182, AMDHD1, SNIP1, CRYGS, UGT3A1, OTULINL, MCFD2, CAV3, NECTIN3, MAP3K9, FRMPD2, ZNF124, RBFOX1, TSC1, KCNQ3, ZNF722, USP38, MEF2D,
NME1-NME2, SPRY4, FAM227B, DCUN1D2, USP36, PRB2, ARL5A, MRPL46, CCSER1, TMEM167B, RALYL, PLEKHA8P1, GPN1, SNRNP27, EIF3C, CCNG1, NAA50, ZNF277, PPARD, TCHP, DMRTA1, POLE, OGFRL1, GPALPP1, PRCD,
RESF1, GPRC5C, MPHOSPH6, FRMPD1, ZFYVE21, U2SURP, NSF, MRPS25, DUSP11, TSPAN5, FBXO4, THAP2, KLF4, TSPYL1, CDH6, FAM241B, WDR59, PLPP1, DYNC1I1, RPA1, CEACAM6, PPP1R37, NME2, TRUB1, UGCG,
AIFM1, PCYT1A, GAL3ST4, UTP4, BDNF, DMAP1, WHRN, PYROXD1, ASB3, PIBF1, GUCY1A2, DOCK10, LZTFL1, LAMP2, SMAP1, ZNF490, SLTM, SETD6, ALDH3B1, IGF2R, NKX2-4, JKAMP, NKAPD1, ANKH, OPN1SW,
FOSB, E2F8, DOCK9, IGSF9, SPTSSA, ILK, ZNF728, RPGR, CCDC71L, ROBO2, TACC2, CFAP54, UGDH, PPP2R5E, CNKSR3, MTG1, SKA3, PI4K2B, FZD4, MSH3, MTFR2, IKZF2, OAZ2, RIOK2, MAPK1IP1L,
RSRC2, HSPBAP1, DECR1, ZNF679, ARHGAP9, MTCL2, SBNO1, HNRNPH1, PELO, SHISA2, NECAB1, TTYH2, DIAPH2, SLC25A18, TOB2, TRMT6, TRAPPC1, ADAMTS4, HPS5, TMEM242, KIF1A, FAHD2B, IL17RD, ZHX2, FBXO38,
NOP58, MTF2, ZNF146, BPNT2, CORO1C, AGO4, ATG14, AHNAK2, SLC35F1, NUTM2A, CHPT1, MNAT1, CHST15, SYNM, ACSL6, SLC7A2, TLNRD1, MPDZ, PRH1, EDA, HNRNPH2, NUFIP1, ACTR3B, FAM229A, MED21,
SYT2, ZFAND1, DNAH14, CDK5RAP2, MYO10, TBC1D20, DYNC2I1, METAP2, ADAM9, HCCS, LRRC46, U2AF1, CEP162, SSB, YOD1, ST3GAL3, KIAA1671, CNTNAP3B, ZNF846, NIN, GNAO1, ZNF716, DEPP1, DTNB, FXN,
LHFPL4, MMD, HIVEP3, ZNF726, MDN1, MANBAL, POPDC1, PAX1, RBFOX2, DPM3, LRRC37A, AMMECR1, ADGRB3, RHOBTB1, EIF2S3, ISL1, ZCCHC14, ZNF786, SYCP3, TMEM150C, ZNF606, ITPRID2, DLGAP4, TPRG1L, SCN3B,
SSBP3, NASP, DDX42, DRP2, VPS4B, MAP2K4, FRMD4B, TRPM3, RAD18, LRRC37A2, RCN1, CACNA1H, CLCN3, POLR1F, RIMBP2, PGGT1B, STAG2, LIPA, RNF6, DNTTIP2, PTGFRN, CDC40, PBRM1, ERGIC2, HOXC8,
FRMD3, NKIRAS1, ZNF708, BYSL, LYN, GIN1, CLVS2, POM121C, EXOSC3, RAB5IF, GOSR2, CCDC110, LRRC58, SYT15, SLC24A1, SPECC1, CCDC92, MYH9, ZNF561, WDR88, GCSH, ARHGAP36, RAG1, KLHL20, EIF2S3B,
NAA60, SLC25A30, GSE1, HAND1, DAB2IP, WBP4, EPDR1, ZFP14, DLAT, ZNF878, CALCRL, RPRD1A, DLX5, DCP2, ST13P4, HAT1, LIN28A, RSL24D1, ARHGEF28, IRF9, ABHD17A, MED17, CDKL4, ZCCHC10, MYH15,
NELFCD, PEA15, ARMH1, NODAL, RABGAP1L, ITGB1BP2, CDKN1C, TMED5, MISFA, DGKB, ABHD16A, PPP1R13B, LGI1, YPEL2, ATRNL1, SULT4A1, ATP5MG, GNA12, GRM4, EBF2, PPIP5K1, OCRL, CLCN6, TTPAL, ATXN1L,
CRACD, LYRM9, PDP2, POT1, KGD4, NCLN, NT5C3A, EGFR, FHL2, NOM1, LDB3, SLC25A13, BTN2A1, SF3B6, STT3B, PEX5, MIOS, BST1, CEACAM1, N4BP2L2, RAD51C, ST13P5, CEP57L1, ANKRD13C, RGS22,
TVP23C, SGPP2, WNT8B, MGMT, CENATAC, DNAJC7, PRKCE, EPB41L4B, SF1, CTSV, NFYB, ZNF486, CBLL2, RAD54B, ZNF280C, COPS5, GARIN2, MCTS1, NEDD4L, CDYL, ALMS1, SDHC, MRPS30, UCP2, ZNF740,
RTN1, SPRYD7, ATXN2L, APOOL, KIAA1328, PPP1R3B, TSPAN11, IQCH, RPL9, INVS, OIP5, LVRN, ERRFI1, CIITA, C1QTNF3, RIMS1, MTBP, TMTC3, PPIC, ELOVL5, LAMA3, LSM3, HEXD, BRPF3, BBS1,
TEF, FLRT3, NOMO2, FAM169A, IFNGR1, ARHGEF7, GUSB, ETFRF1, ETS1, TDG, PLXNA3, SLC9B1, ARB2A, NUTM2D, CASC3, HIVEP2, RGL1, PGM2L1, CPA2, IPPK, CNTNAP3C, ARMCX5, NRF1, DOP1A, AIMP1,
NOC3L, IGFBP4, NADK2, ICA1, B3GAT2, SRSF5, TRMT10A, PRIM2, PARPBP, THSD7B, MAGI2, UBE2Q2, CCDC7, STRADA, DMRTA2, RAI1, ADO, TGFA, KCTD9, ZNF707, SRP54, HESX1, SLC6A15, LRRN1, RNF19A,
KIT, HMGB3, ZBTB11, KDM2A, PTGES3L, CNTF, CHKA, ARID3B, EOGT, ZNF266, DNAH10, CHN1, EIF5AL1, PSG3, PHLPP2, YY1AP1, TAF13, GTF3C6, SLC10A1, MARCHF11, PTPN14, ZNF791, MTMR9, ERI1, FBXO3,
TNFRSF21, NLK, CBFB, CADM1, RPL39, NUDT7, DOCK11, FRMD7, RBM44, NUBPL, RARB, UXS1, ZFP82, RPL34, HMBS, PTEN, TRRAP, COL3A1, FAHD2A, EDEM1, COLGALT2, SPARC, ENGASE, GON4L, NPAT,
ELL2, PTGES3L-AARSD1, RAB40AL, SPHK2, PPM1H, CRLS1, DCUN1D3, TRIM54, SNRPGP15, POLR3K, TNFAIP8, CHST8, TBCA, DGKG, CHD1L, SNX24, ZBTB7B, CDKL3, PCDHB12, ERCC6L2, CALCA, LONRF3, FBXL3, C1QL1, LRRC8D,
MSL3, E2F5, EXTL2, KIAA1549L, GPSM1, SPIN1, TMEM91, ZRSR2P1, LRIG3, NDUFC2, CEP104, LAMA1, TRAPPC11, GIT2, PRKN, CEP41, MICU2, PIH1D2, FUT4, TTPA, SVIP, CADM2, PDE4B, MAPK6, AMOTL2,
PAK5, CBLL1, TMEM167A, RGMA, VCL, SLC12A1, ANKS1B, DYNLT3, B3GAT3, MAGOHB, POLK, QTGAL, GNPNAT1, NBN, RRP15, SMYD3, PSG8, NPR2, ATAT1, FAM124A, PBX3, ANGPT1, PUS10, KMO, EPM2A,
GRIN2C, ZNF618, EGLN3, TMEM65, DYNLL2, PPP4R2, LPCAT4, TRAPPC13, GSTO2, DNAJB11, NOAZFP, PPP6C, LRRC34, MAST2, DKC1, ZSCAN12, ADRA1A, UQCC3, WEE2, UBE2J1, PLCL2, ATP6V1B2, TVP23B, POM121, PBX1,
ZMYM5, DZIP1, ENTPD5, ATF7IP, PALLD, TEX30, ITGA9, COL17A1, TRIM25, EGR2, HSPB1, LONRF1, ZNF655, SOAT1, SAT1, ATP1A1, RLIM, INO80C, FZD2, GPX8, ING1, CEACAM7, KCTD10, ZNF117, RNF150,
ZNF638, IMPACT, SLC66A3, DERA, CDC14A, DNAJC28, FEM1B, EGFL8, ATP6V0A1, LEO1, SLITRK2, ADAM11, DNTTIP1, PLD1, CNTNAP1, DDX21, CNOT7, SLC25A37, PARP2, AGA, METTL8, RBM17, ZDHHC11B, PTP4A2, RIF1,
TMEM50B, SGSH, OTUD3, ZBTB34, DDX10, RIGI, MIS18BP1, HLF, TMSB15A, NOB1, RIPPLY2, FANCI, RTTN, TAF1A, RPL28, GPATCH4, PRB3, TNNI1, DNAJC19, ZMAT4, SEC11A, MAN2B2, ST3GAL6, ZRSR2, CHTF18,
SETD1B, HIKESHI, CASP2, DDX18, SEC24D, ZNF136, CCDC169-SOHLH2, ACOX2, MAPK4, MAPT, SCLT1, SEL1L, NUTM2B, VLDLR, ADAM21, AKTIP, UBE2R2, ADAMTS1, THRSP, TPP1, LINGO2, PITPNM2, ZNF90, NCOA5, ZIC4,
GTF2H5, BBIP1, SAFB, WDR33, TOMM20, N4BP2, TMEM232, TRPC5, SLC12A4, KIF5A, PARL, SLF2, CTNNA3, BMP3, GPAM, CACUL1, CMIP, RIPOR1, SDF4, RHOA, SUN1, SPRY1, RRN3P2, DUSP3, RELN,
IL12A, SEMA3D, LARP1, PUDP, TPM1, TRMU, SLK, PSMD11, LARGE1, MINAR1, GLRA2, NUDT21, SGPP1, RPS17, CEMIP2, ENOX2, ZNF709, ZNF189, PCDH19, IDH3A, MAP4K4, ARRDC3, ANKAR, ZDHHC20, M1AP,
TBL1XR1, ANGEL2, SH2B3, VPS53, ALPK2, UTS2B, ETAA1, SPATA2, TBC1D30, ZBTB44, CHSY3, KCNQ5, TUBGCP5, ZNF800, ZNF365, EIF5A2, NSUN6, PRB4, DMGDH, THBS2, DYNC2H1, H3C13, STXBP5L, ZGRF1, CAPZB,
ALG11, EPHB1, TSPYL2, CAP2, CAMTA2, PLIN3, SH3GL1, CAMK2D, POLG2, GOPC, BCL2L2, SNRPG, GRID2, FGF12, CEPT1, DLGAP1, ALKBH6, CFAP300, MTCL1, WASHC5, PLPP3, TYRP1, PNN, MEGF9, SHISA6,
KMT2D, DMC1, EIF4G2, PRSS12, BICRAL, GHRL, MPHOSPH10, BCL2L14, CYBRD1, RSAD1, SH3PXD2A, COMMD10, CCAR1, CTPS1, KYAT3, LRRC37B, ACOT11, TTC7A, IBA57, COL13A1, REPS1, GLRX3, TMEM33, PPCS, CHM,
TFB1M, VSNL1, ACYP2, FARSB, ISOC2, ZNF438, PIEZO1, SOHLH2, PCBP3, SIPA1L3, RAB30, PRKG2, TXNRD2, TECPR2, MED10, AGER, GGCX, MYCBP, PCNT, SLC6A9, KIAA0825, SV2B, NFIC, SIM2, NR4A3,
NIPAL1, CCDC125, DSEL, IMPA1, ACADSB, GANC, ZRANB3, CCDC138, SCYL3, TGOLN2, PPP1R2B, SNCA, SAFB2, WHAMM, SNRPF, GFPT2, SSH1, TCF4, GPM6B, IMPG2, SOS2, SHISAL2B, PIWIL4, ERCC5, ETFBKMT,
WDR41, UBAP2L, DDX39B, ATG12, PSMD1, PPP1R10, KIFBP, CA10, JPH1, TSACC, CYP2U1, ATOH7, SPDL1, RSAD2, CD37, CFAP36, DNAJC5G, KBTBD8, EIF4ENIF1, EFTUD2, EML5, COMMD6, FBXL5, NUMBL, APLP2,
RPS6KL1, NPAS3, PSMC5, PIGN, RAB2A, TTC27, RABL3, NNAT, CSMD2, GABPB1, AHDC1, DDHD2, BTBD18, BCL11A, TTC17, AMOT, CGN, PSKH1, SCUBE1, NT5E, ZNF670, USP6NL, TTC9, PIGW, SYN3,
CALU, NEMP1, NUTM2E, UNC5CL, TOMM20L, SAMM50, CD207, TMC3, TBL1X, CDC14C, SCN1B, ITGA6, GOLGA1, CMBL, CDK19, TBC1D25, SCEL, NEK6, LRRC3B, SLC11A2, ANKRD45, ADAP2, ARFIP1, MRC2, ERO1B,
PKIB, NME2P1, RBMS3, GPX2, HRC, GATA2, MTSS1, POLE2, FZD6, RMDN3, ZNF852, SLC35D1, RAB24, MBD3, INKA2, SLC30A6, SLC22A5, OSTM1, MTDH, OSR2, RPUSD4, VPS36, CRY1, SELENOS, WASHC2C,
FRMD4A, TEX14, SPATA13, ALG6, PPP1R2P1, NRP2, NRAS, PRMT3, ARHGEF3, ISG20, APIP, ALDH5A1, PSG9, TCERG1, POLR3F, ACOT7, UVSSA, MYO16, DGCR6, MRPL33, DHRS13, TSHZ2, DLD, EED, FAM13A,
CFAP410, MAST1, HCN1, VTI1A, ZNF732, CENPC, ALPK1, DDX27, COMMD7, FAF1, SLC45A4, CLEC16A, DUSP28, CENPQ, AP5Z1, HNRNPA1L2, ESRP2, TMEM128, NFX1, ARMC8, NOP16, ZIC3, CSNK1G3, CEP170, ASAP2,
CNNM2, WARS2, DYNC1LI2, MCOLN1, AARSD1, NUTM2G, RBM45, SRP68, YPEL5, RUBCN, TMPRSS11D, EPB41L4A, IGDCC4, PCDHB11, NDUFB3, SERPINB1, ABCB1, INO80, ITGAV, NAGK, IER3IP1, PPP1R3F, CRIPT, SLC12A7, SYNPO2,
LAMC1, MBNL2, TIPRL, PTER, CHCHD7, ATP5MK, LRRC71, NKX6-1, CYRIB, SYT15B, ZNF503, PRIMPOL, C2CD2, NHSL1, POM121B, KIAA0586, LRRC37A3, ING2, FAM120A, ITGB3, TP53INP2, ZNF562, NDEL1, RHEB, SENP8,
PML, MRPL15, NUTM2F, CLIC4, TBL3, STX3, TRAPPC2, GLRA1, PPP1CC, B3GALT1, METTL21A, GOLM1, ANAPC2, ELP4, RASSF3, MEIS2, ST13, MROH1, HACE1, GGNBP2, KLC1, TEX9, NUDT4, MYO5A, PKD1,
RASSF8, OARD1, ME3, EIF3CL, SHOC2, PRIMA1, RNF44, IQCB1, DGCR6L, TRIQK, CLIP1, SNRNP48, CNOT2, ATP10D, ZKSCAN7, PTK2B, NPRL3, ACRV1, FLNC, PHYH, CABIN1, FN3K, EIF4G3, ZNF347, BSCL2,
LYSMD2, UBR4, ATP5MGL, ANKFY1, MTHFD1L, CDC14B, MRPL42, SS18L1, KDM3A, NXPE3, TEX10, PAG1, ZNF506, H3C14, ARHGAP24, PTGR2, MEX3C, SLC26A4, PSG4, HECW1, APLF, TASOR2, KATNAL1, ALG2, CC2D2B,
RPIA, HMG20A, POU3F1, PLAAT1, ABCB6, ABRAXAS1, ZNF512, PDCD10, RIPK1, CDK11A, ZNF592, STARD9, PABPN1, PTPRM, FANCL, APBB3

Gene set: PMC8017594-LSA-2019-00332 Table S1 Table 12.xls-DCX-KD LIS1-KD DEGs-LIS1-KD AR
Study: PMC8017594
